# autosomal recessive spinocerebellar ataxia 19

Organism: Mus musculus
Source: Alliance of Genome Resources disease annotations
Evidence codes: IEA electronic annotation

An autosomal recessive cerebellar ataxia that is characterized by postnatal onset of severe progressive sensorineural hearing loss and progressive cerebellar ataxia and that has material basis in homozygous mutation in the SLC9A1 gene on chromosome 1p36.

Associated genes (1):
- Slc9a1 (solute carrier family 9 (sodium/hydrogen exchanger), member 1): implicated via orthology, IEA based on SLC9A1 (Hsa)

Identifier: DOID:0080065
Synonyms: Lichtenstein-Knorr syndrome; LIKNS; SCAR19
Parent terms: is a autosomal recessive cerebellar ataxia; is a sensorineural hearing loss; is a primary cerebellar degeneration
